styrofoam
Homo sapiens, Harmonizome dataset CTD Gene-Chemical Interactions

Link: http://ctdbase.org/detail.go?type=chem&acc=C024075
Set type: chemical
Association: gene-chemical associations by manual literature curation
Measurement: association by literature curation

Genes (10):
C3, C5, CYP1A2, CYP2C9, CYP2D6, CYP3A4, ITGAM, PF4, PPBP, SELP
